# GO0032993 protein dna complex

Organism: Mus musculus
Source: miEAA, miRWalk GO mature

microRNAs (20):
- mmu-miR-19b-3p
- mmu-miR-124-3p
- mmu-miR-17-5p
- mmu-miR-26b-5p
- mmu-miR-210-3p
- mmu-miR-196a-5p
- mmu-miR-146a-5p
- mmu-miR-301b-3p
- mmu-mir-132
- mmu-miR-26a-5p
- mmu-miR-9-5p
- mmu-miR-324-3p
- mmu-miR-181a-5p
- mmu-miR-132-3p
- mmu-miR-24-3p
- mmu-miR-200a-3p
- mmu-miR-362-5p
- mmu-miR-34a-5p
- mmu-miR-93-5p
- mmu-miR-140-5p
